acetylcholine receptor activity (GO:0015464)
Caenorhabditis elegans, WormEnrichr library Coexpression Predicted GO Molecular Function 2018

Set type: genes predicted for the term from their co-expression with genes already linked to it

Genes (200):
snt-3, dop-2, unc-73, avr-14, unc-38, scd-2, unc-25, lgc-26, twk-17, lgc-46, snt-7, amt-3, stn-1, exc-7, ncx-4, cest-19, tyra-2, mec-17, ser-2, rab-37, unc-104, kcnl-3, mps-1, gar-3, unc-7,
dat-1, lgc-58, lgc-55, unc-103, dop-1, lgc-57, flp-11, marc-5, unc-77, kvs-2, cdk-14, ptp-3, sulp-1, gar-2, lgc-23, tom-1, snt-4, B0198.3, pde-4, ser-7, che-7, F10E7.9, acr-15, ckk-1, kcnl-4,
rgs-1, unc-43, mod-1, gbb-2, lgc-4, unc-58, trk-1, lgc-56, mapk-15, tbc-18, exp-2, Y42A5A.1, unc-8, unc-14, unc-80, flp-9, shk-1, flp-1, unc-47, unc-86, unc-2, twk-29, glc-4, snt-1, glr-8,
tbc-8, mgl-3, ccb-1, abts-3, glr-5, egl-36, npr-18, irk-1, cpna-5, slo-1, aat-5, cdkl-1, tmc-1, deg-3, acr-9, twnk-1, osm-5, unc-9, plc-1, npr-16, gnrr-4, kin-2, dyn-1, H10E21.5, trp-1,
cal-4, kcnl-1, ugt-56, lgc-39, ric-19, ubc-17, arrd-17, ida-1, egl-23, twk-43, ckr-2, mec-2, tpa-1, mec-4, pef-1, kin-29, pitp-1, slo-2, cka-2, egl-2, gar-1, aex-6, acr-14, lgc-36, lron-14,
glc-3, kvs-3, mec-10, lim-4, gbb-1, glr-1, shw-3, eat-4, shl-1, mec-1, egl-19, cmk-1, twk-3, inx-1, lgc-38, twk-48, F21D12.3, unc-18, dop-3, seb-3, npr-27, gpcp-1, glr-3, cat-1, unc-13,
jkk-1, shw-1, pde-1, kvs-1, npr-3, mec-7, unc-36, unc-10, lgc-30, F26E4.3, cho-1, pdfr-1, unc-49, nhr-258, acc-4, daf-37, gpa-7, ptb-1, clip-1, jnk-1, mec-3, nmr-1, rrc-1, aex-3, sbt-1,
tag-180, syd-1, dop-5, tig-2, rab-3, tbc-16, acr-2, lgc-25, F43C9.2, acr-12, klp-13, tyra-3, sem-4, klu-1, egl-21, gsa-1, flp-18, ptl-1, unc-30, ceh-31, M03C11.1, lev-1, cha-1, sad-1, dgk-1
